Compound: CENOBAMATE
Species: Homo sapiens
Database: DGIdb

Targets (26):
- SCN7A (sodium voltage-gated channel alpha subunit 7): inhibitor; ChEMBL
- GABRD (gamma-aminobutyric acid type A receptor subunit delta): positive modulator; ChEMBL
- GABRG1 (gamma-aminobutyric acid type A receptor subunit gamma1): positive modulator; ChEMBL
- SCN9A (sodium voltage-gated channel alpha subunit 9): inhibitor; ChEMBL
- GABRG3 (gamma-aminobutyric acid type A receptor subunit gamma3): positive modulator; ChEMBL
- SCN4A (sodium voltage-gated channel alpha subunit 4): inhibitor; ChEMBL
- SCN8A (sodium voltage-gated channel alpha subunit 8): inhibitor; ChEMBL
- SCN3A (sodium voltage-gated channel alpha subunit 3): inhibitor; ChEMBL
- GABRQ (gamma-aminobutyric acid type A receptor subunit theta): positive modulator; ChEMBL
- SCN1A (sodium voltage-gated channel alpha subunit 1): inhibitor; ChEMBL
- GABRB2 (gamma-aminobutyric acid type A receptor subunit beta2): positive modulator; ChEMBL
- GABRB1 (gamma-aminobutyric acid type A receptor subunit beta1): positive modulator; ChEMBL
- GABRE (gamma-aminobutyric acid type A receptor subunit epsilon): positive modulator; ChEMBL
- GABRG2 (gamma-aminobutyric acid type A receptor subunit gamma2): positive modulator; ChEMBL
- GABRA6 (gamma-aminobutyric acid type A receptor subunit alpha6): modulator, positive modulator; ChEMBL, GuideToPharmacology
- GABRA3 (gamma-aminobutyric acid type A receptor subunit alpha3): positive modulator; ChEMBL
- GABRA1 (gamma-aminobutyric acid type A receptor subunit alpha1): positive modulator; ChEMBL
- GABRA4 (gamma-aminobutyric acid type A receptor subunit alpha4): modulator, positive modulator; ChEMBL, GuideToPharmacology
- GABRA5 (gamma-aminobutyric acid type A receptor subunit alpha5): positive modulator; ChEMBL
- SCN2A (sodium voltage-gated channel alpha subunit 2): inhibitor; ChEMBL
- SCN5A (sodium voltage-gated channel alpha subunit 5): inhibitor; ChEMBL
- SCN10A (sodium voltage-gated channel alpha subunit 10): inhibitor; ChEMBL
- GABRB3 (gamma-aminobutyric acid type A receptor subunit beta3): positive modulator; ChEMBL
- GABRP (gamma-aminobutyric acid type A receptor subunit pi): positive modulator; ChEMBL
- GABRA2 (gamma-aminobutyric acid type A receptor subunit alpha2): positive modulator; ChEMBL
- SCN11A (sodium voltage-gated channel alpha subunit 11): inhibitor; ChEMBL
